oxidised low-density lipoprotein particle receptor activity
Gallus gallus, Gene Ontology annotations

Combining with an oxidised low-density lipoprotein particle and delivering the oxidised low-density lipoprotein particle into the cell via endocytosis.

Identifier: GO:0150025
Synonyms: ox-LDL particle receptor activity; oxidised LDL particle receptor activity; oxidized LDL particle receptor activity; oxidized low-density lipoprotein particle receptor activity; oxLDL particle receptor activity
Parent terms: is a lipoprotein particle receptor activity
Aspect: molecular function
Evidence codes: IEA electronic annotation

Genes annotated directly (1):
- CD36 (CD36 molecule): enables, IEA
